# glutamate decarboxylase activity

Organism: Gallus gallus
Source: Gene Ontology annotations
Aspect: molecular function
Evidence codes: EXP inferred from experiment; IBA biological aspect of ancestor; IEA electronic annotation

Catalysis of the reaction: L-glutamate = 4-aminobutanoate + CO2.

Genes annotated directly (3):
- GAD1 (glutamate decarboxylase 1): enables, IEA
- GAD2 (glutamate decarboxylase 2): enables, IEA; IBA
- GLUL (glutamate-ammonia ligase): enables, EXP PMID:19895308; IEA

Identifier: GO:0004351
Parent terms: is a carboxy-lyase activity
